Disease: Congenital amegakaryocytic thrombocytopenia-THPO
Species: Homo sapiens
Database: Orphanet rare diseases and associated genes
Identifier: ORPHA:726050
Parent terms: is a Congenital amegakaryocytic thrombocytopenia

Associated genes (1):
- THPO (thrombopoietin): disease-causing germline mutation(s), PMID:29191945
